Phenotype: Renal duplication
Species: Homo sapiens
Database: Human Phenotype Ontology gene annotations
Description: A congenital anomaly of the urinary tract, in which the kidney is duplicated and is drained via two separate renal pelves and ureters.
Identifier: HP:0000075
Synonyms: Duplex kidney; Duplicated kidney; Extra kidney
Parent terms: is a Abdominal organ duplication; is a Abnormal renal morphology
Child terms with annotated genes: Duplication of renal pelvis (13); Partially duplicated kidney (3)

Genes with this phenotype in their diseases (36):
- KMT2D (lysine methyltransferase 2D): Kabuki syndrome 1 (OMIM:147920, 2/13)
- GTF2IRD1 (GTF2I repeat domain containing 1): Williams syndrome (ORPHA:904, occasional)
- ROR2 (ROR family WNT receptor 2): autosomal recessive Robinow syndrome (OMIM:268310)
- LIMK1 (LIM domain kinase 1): Williams syndrome (ORPHA:904, occasional)
- METTL27 (methyltransferase like 27): Williams syndrome (ORPHA:904, occasional)
- MAU2 (MAU2 sister chromatid cohesion factor): Cornelia de Lange syndrome 7 (OMIM:621570, 1/1)
- TBL2 (transducin beta like 2): Williams syndrome (ORPHA:904, occasional)
- DMRT2 (doublesex and mab-3 related transcription factor 2): spondylocostal dysostosis 7 (OMIM:621523, 1/1)
- RNU2-2 (RNA, U2 small nuclear 2): developmental and epileptic encephalopathy 119 (OMIM:621304, 1/1)
- FKBP6 (FKBP prolyl isomerase family member 6 (inactive)): Williams syndrome (ORPHA:904, occasional)
- DVL1 (dishevelled segment polarity protein 1): autosomal dominant Robinow syndrome 1 (OMIM:180700)
- ELN (elastin): Williams syndrome (ORPHA:904, occasional)
- FANCD2 (FA complementation group D2): Fanconi anemia complementation group D2 (OMIM:227646, 1/29)
- BAZ1B (bromodomain adjacent to zinc finger domain 1B): Williams syndrome (ORPHA:904, occasional)
- B3GLCT (beta 3-glucosyltransferase): Peters plus syndrome (ORPHA:709, occasional)
- SPINT2 (serine peptidase inhibitor, Kunitz type 2): congenital secretory sodium diarrhea 3 (OMIM:270420, 1/22)
- DNAJC30 (DnaJ heat shock protein family (Hsp40) member C30): Williams syndrome (ORPHA:904, occasional)
- GTF2I (general transcription factor IIi): Williams syndrome (ORPHA:904, occasional)
- RPS26 (ribosomal protein S26): Diamond-Blackfan anemia 10 (OMIM:613309, 1/4)
- ITGA6 (integrin subunit alpha 6): Junctional epidermolysis bullosa with pyloric atresia (ORPHA:79403, frequent)
- NCF1 (neutrophil cytosolic factor 1): Williams syndrome (ORPHA:904, occasional)
- GTF2IRD2 (GTF2I repeat domain containing 2): Williams syndrome (ORPHA:904, occasional)
- CLIP2 (CAP-Gly domain containing linker protein 2): Williams syndrome (ORPHA:904, occasional)
- COL18A1 (collagen type XVIII alpha 1 chain): Knobloch syndrome 1 (OMIM:267750, 1/12)
- TMEM270 (transmembrane protein 270): Williams syndrome (ORPHA:904, occasional)
- KDM6A (lysine demethylase 6A): Kabuki syndrome 1 (OMIM:147920, 2/13)
- FOXC2 (forkhead box C2): Lymphedema-distichiasis syndrome (ORPHA:33001, occasional)
- VPS37D (VPS37D subunit of ESCRT-I): Williams syndrome (ORPHA:904, occasional)
- BUD23 (BUD23 rRNA methyltransferase and ribosome maturation factor): Williams syndrome (ORPHA:904, occasional)
- WNT5A (Wnt family member 5A): autosomal dominant Robinow syndrome 1 (OMIM:180700)
- RFC2 (replication factor C subunit 2): Williams syndrome (ORPHA:904, occasional)
- PLEC (plectin): Epidermolysis bullosa simplex with pyloric atresia (ORPHA:158684, occasional)
- EIF4H (eukaryotic translation initiation factor 4H): Williams syndrome (ORPHA:904, occasional)
- ZEB2 (zinc finger E-box binding homeobox 2): Mowat-Wilson syndrome due to monosomy 2q22 (ORPHA:261537, occasional); Mowat-Wilson syndrome due to a ZEB2 point mutation (ORPHA:261552, occasional)
- STX1A (syntaxin 1A): Williams syndrome (ORPHA:904, occasional)
- ITGB4 (integrin subunit beta 4): Junctional epidermolysis bullosa with pyloric atresia (ORPHA:79403, frequent); Epidermolysis bullosa simplex with pyloric atresia (ORPHA:158684, occasional)

Further genes annotated to more specific terms (15):
- GP1BA (glycoprotein Ib platelet subunit alpha)
- KCTD1 (potassium channel tetramerization domain containing 1)
- DIS3L2 (DIS3 like 3'-5' exoribonuclease 2)
- BRCA2 (BRCA2 DNA repair associated)
- WT1 (WT1 transcription factor)
- CTR9 (CTR9 component of Paf1/RNA polymerase II complex)
- GP1BB (glycoprotein Ib platelet subunit beta)
- GPC3 (glypican 3)
- TRIM28 (tripartite motif containing 28)
- SLC6A17 (solute carrier family 6 member 17)
- REST (RE1 silencing transcription factor)
- H19 (H19 imprinted maternally expressed transcript)
- POU6F2 (POU class 6 homeobox 2)
- GP9 (glycoprotein IX platelet)
- TRIP13 (thyroid hormone receptor interactor 13)
